Organism: Homo sapiens
Source: DSigDB
Evidence: ChEMBL activity

Targets (12):
- THRB (thyroid hormone receptor beta): Potency 11220.2 nM
- TDP1 (tyrosyl-DNA phosphodiesterase 1): Potency 3981.1 nM
- MAPT (microtubule associated protein tau): Potency 15848.9 nM
- APBA1 (amyloid beta precursor protein binding family A member 1): IC50 12500.0 nM; IC50 14800.0 nM
- KDM4A (lysine demethylase 4A): Potency 3162.3 nM
- KDM4E (lysine demethylase 4E): Potency 19952.6 nM
- RECQL (RecQ like helicase): Potency 3981.1 nM
- L3MBTL1 (L3MBTL histone methyl-lysine binding protein 1): Potency 2818.4 nM
- BAZ2B (bromodomain adjacent to zinc finger domain 2B): Potency 19952.6 nM
- CACNA1B (calcium voltage-gated channel subunit alpha1 B): IC50 12500.0 nM; IC50 14800.0 nM
- POLB (DNA polymerase beta): Potency 2238.7 nM
- KAT2A (lysine acetyltransferase 2A): Potency 15848.9 nM

Compound: Salazinic acid
